circadian regulation of translation
Sus scrofa, Gene Ontology annotations

Any process that modulates the frequency, rate or extent of mRNA translation with a regularity of approximately 24 hours.

Identifier: GO:0097167
Synonyms: regulation of mRNA translation in response to circadian clock
Parent terms: is a regulation of translation; is a circadian rhythm
Aspect: biological process
Evidence codes: IEA electronic annotation

Genes annotated directly (1):
- HNRNPD (heterogeneous nuclear ribonucleoprotein D): involved in, IEA
